Gene list: Ketanserin CTD 00006189
Species: Homo sapiens
Database: Enrichr library DSigDB
Set type: genes related to a drug: targets, kinase assay hits, perturbation signatures and literature links
Resource: http://tanlab.ucdenver.edu/DSigDB/DSigDBv1.0/

Genes (21):
ADRA1A, ADRA1B, ADRA1D, CXCL8, CYP2C19, CYP2C9, DRD1, EHMT2, HPGD, HTR1A, HTR1B, HTR1D, HTR2A, HTR2B, HTR2C, HTR5A, HTR7, MAPK1, MAPK3, MAPT, NFE2L2
